Organism: Homo sapiens
Source: Harmonizome dataset GeneRIF Biological Term Annotations
Set type: biological term
Association: gene-biological term associations from literature-supported statements describing functions of genes
Measurement: association by literature curation

Genes (11):
CREBBP CXCL8 EP300 IRF3 KAT2B NEUROD1 SMAD3 SOX9 SREBF1 TCF3 TLE4

Set: proteinp300
